GMEB2 (glucocorticoid modulatory element binding protein 2)
Homo sapiens, ChEA3 tissue library, innate immunity

Content: genes co-expressed with the factor in samples of this tissue

Co-expressed genes (300):
EHD1, TICAM1, HLX, ELL, NFKBIB, TRIP10, MAP2K3, NFKB2, CCDC9, ICAM1, MOB2, ARID5A, SCN1B, CHMP4B, TNIP2, ANKLE2, PIM3, TNFAIP8, STX5, BCL3, DYRK3, KMO, SAP30BP, SMIM3, IER3,
ADORA2A, CCL3, MB21D2, RBM22, CFAP99, EPOP, SPHK1, MAMLD1, EMD, SOCS3, INSIG1, OGFR, RASL11A, RP11-465B22.3, ADA, SLC25A28, GADD45B, FKRP, NANS, TNIP1, RELA, NFKBIA, PPP3CC, BAG1, GPAT4,
ACOX3, CDKN1A, MMP19, PLK3, MAD2L1BP, SPATA2, TJP2, STAT4, SBNO2, SDC4, RABGEF1, WI2-1896O14.1, JUNB, PHLDA2, ELMO3, YJU2, SLCO3A1, AP5Z1, ZFYVE28, STAT5A, RELB, SLCO4A1, GPR132, POMZP3, TJAP1,
REC8, HES4, ETV3L, UBE2S, FPGS, LRRFIP2, ELL2, AMPD3, TNFRSF1B, NEURL3, TMEM63B, STX4, R3HDM4, TRAF1, LIN37, ACTN2, ZNF598, PPP2R2D, ZNRF1, ZC3H12A, SLAMF1, URGCP, TTC4, NINJ1, ZGPAT,
ICAM4, ATG4D, RHCG, KLF9, NFKBIE, UBE2J2, DUSP2, SQOR, NECTIN2, IL1RN, RIPK1, MRGBP, GGN, SMS, LRG1, MAFK, SCNN1D, MED15, C2orf76, CCL4, HPN, CHST7, SOD2, YRDC, SNN,
ARL8B, TRIM25, FZR1, C11orf91, HES1, ADIRF, LITAF, NAPA, CDCA4, WTAP, SBSN, AC010980.2, SMG9, IL10, AFG2B, KRTCAP3, SERTAD1, CTD-3088G3.8, TMEM217, TRMT44, METRNL, GPATCH3, ARMC5, CTNNBL1, PML,
RP11-397E7.4, CCL3L3, LY6K, SMTN, PRR5, SOCS1, IL19, RHOC, RP11-574K11.31, TNIP3, BATF, TNFSF9, PTGIR, PNP, HIVEP2, SAV1, IL4R, TSLP, PRPF3, SNX9, COXFA4L3, WBP4, PTGES3P1, DNAJB6, C18ORF21,
CDK9, CC2D1B, ELK1, BANP, ZBTB42, E4F1, N4BP2L1, SHF, IRAK2, HGS, SPSB1, RP11-456P18.2, BCL2A1, ETS2, PDSS1, REXO1, RND1, TNF, KIRREL2, RNF31, GADD45G, XIRP1, ZBTB17, TPRA1, CEBPD,
NIPAL4, UPP1, EIF1, ADPRS, MAD2L2, PDGFB, CDKN2B, LCP2, PLAUR, VAV1, LENG1, TMEM185B, DVL1, CDC42EP2, DTX2, SLC22A1, ABTB2, MRPS24, INAFM1, ATF3, CD99P1, TRIM11, PHF11, ASTL, IL36RN,
AC002398.9, CCM2, ELOVL7, RBBP8, CHRNA10, ADRM1, GBP2, ZNF277, SMAD7, SERPINB2, RILP, ATXN7L2, PFKFB3, PTPN1, C8orf76, FFAR3, PRKAG2, PTX3, RBM17, TRADD, RP4-583P15.15, TLNRD1, FOSL2, FOSL1, FBXL12,
CDK16, GPRC5A, ZNF787, MOB3C, RNF19B, SHFL, ZNF267, CAPSL, PLEKHO1, ITPKC, CYRIA, NCS1, RP11-443P15.2, PPP4R1L, MICALL1, AEN, CLASRP, MAPKAPK2, IER5, ABCD1, CSF2, TMEM54, PLAGL2, BTBD19, MNMIP1,
LACTB, RP11-134F2.8, MSANTD3, EZH2, DRAM1, SLC2A6, SELENOO, PDRG1, APOL2, SPATA2L, EREG, TOM1, LIMS2, IL15, CCDC174, EIF1B, MGAM, TSPAN33, SLC43A3, SLAMF7, SIK3, FAM186B, NOD1, IDUA, IKBKG
